Organism: Homo sapiens
Source: KEA3, PIPs library
Content: binding partners predicted by PIPs

Interacting proteins (12):
- GNAI2 (G protein subunit alpha i2)
- PABPC1 (poly(A) binding protein cytoplasmic 1)
- RPS6KA5 (ribosomal protein S6 kinase A5)
- GRIN2A (glutamate ionotropic receptor NMDA type subunit 2A)
- GSK3A (glycogen synthase kinase 3 alpha)
- GNA12 (G protein subunit alpha 12)
- SOS1 (SOS Ras/Rac guanine nucleotide exchange factor 1)
- MAPK3 (mitogen-activated protein kinase 3)
- NRAS (NRAS proto-oncogene, GTPase)
- MAP2K1 (mitogen-activated protein kinase kinase 1)
- YWHAB (tyrosine 3-monooxygenase/tryptophan 5-monooxygenase activation protein beta)
- MAP2K2 (mitogen-activated protein kinase kinase 2)

Kinase: PRKG1 (protein kinase cGMP-dependent 1)
